# positive regulation of vascular associated smooth muscle cell migration

Organism: Sus scrofa
Source: Gene Ontology annotations
Aspect: biological process
Evidence codes: IEA electronic annotation

Any process that activates or increases the frequency, rate or extent of vascular associated smooth muscle cell migration.

Genes annotated directly (3):
- ADAMTS1 (ADAM metallopeptidase with thrombospondin type 1 motif 1): involved in, IEA
- DOCK5 (dedicator of cytokinesis 5): involved in, IEA
- PDGFB (platelet derived growth factor subunit B): involved in, IEA

Identifier: GO:1904754
Synonyms: positive regulation of vascular smooth muscle cell migration; up regulation of vascular associated smooth muscle cell migration; up regulation of vascular smooth muscle cell migration; up-regulation of vascular associated smooth muscle cell migration; up-regulation of vascular smooth muscle cell migration; upregulation of vascular associated smooth muscle cell migration
Parent terms: is a positive regulation of smooth muscle cell migration; is a regulation of vascular associated smooth muscle cell migration
Regulates: positively regulates vascular associated smooth muscle cell migration
